# polyamine metabolic process

Organism: Pseudomonas aeruginosa PAO1
Source: Gene Ontology annotations
Aspect: biological process
Evidence codes: IDA direct assay; IEA electronic annotation

The chemical reactions and pathways involving polyamines, any organic compound containing two or more amino groups.

Genes annotated directly (2):
- aphA (acetylpolyamine aminohydrolase): involved in, IDA PMID:26956223; IEA
- PA0321 (acetylpolyamine aminohydrolase): involved in, IDA PMID:26956223; IEA

Further genes annotated to more specific terms (19):
- aguA (agmatine deiminase)
- aguB (N-carbamoylputrescine amidohydrolase)
- PA1565 (oxidoreductase)
- PA1566 (hypothetical protein)
- PA2040 (glutamine synthetase)
- PA2842 (hypothetical protein)
- PA3175 (formimidoylglutamase)
- PA3356 (hypothetical protein)
- PA4773 (hypothetical protein)
- PA4774 (hypothetical protein)
- PA5522 (glutamine synthetase)
- speA
- speC (ornithine decarboxylase)
- speD (S-adenosylmethionine decarboxylase)
- speE (polyamine aminopropyltransferase)
- spuA (glutamine amidotransferase)
- spuB (glutamine synthetase)
- spuC (aminotransferase)
- spuI (glutamine synthetase)

Identifier: GO:0006595
Synonyms: polyamine metabolism
Parent terms: is a biogenic amine metabolic process
Child terms with annotated genes: polyamine biosynthetic process (10); polyamine catabolic process (9); spermidine metabolic process (8); putrescine metabolic process (6)
